# Diffuse Intrinsic Pontine Glioma

Organism: Homo sapiens
Source: DisGeNET, all sources
Class: Neoplastic Process

Score 0.1 to 0.3 (4):
ACVR1, BRCA2, CHEK2, BRIP1

Score below 0.1, mostly text-mined (83):
- H3-3A (H3.3 histone A)
- H3-3B (H3.3 histone B)
- H3C1 (H3 clustered histone 1)
- H3C4 (H3 clustered histone 4)
- H3C3 (H3 clustered histone 3)
- H3C6 (H3 clustered histone 6)
- H3C11 (H3 clustered histone 11)
- H3C8 (H3 clustered histone 8)
- H3C12 (H3 clustered histone 12)
- H3C10 (H3 clustered histone 10)
- H3C2 (H3 clustered histone 2)
- H3C7 (H3 clustered histone 7)
- EZH2 (enhancer of zeste 2 polycomb repressive complex 2 subunit)
- PDGFRA (platelet derived growth factor receptor alpha)
- TP53 (tumor protein p53)
- CDK4 (cyclin dependent kinase 4)
- AKT1 (AKT serine/threonine kinase 1)
- GFAP (glial fibrillary acidic protein)
- PIK3CA (phosphatidylinositol-4,5-bisphosphate 3-kinase catalytic subunit alpha)
- PIK3CB (phosphatidylinositol-4,5-bisphosphate 3-kinase catalytic subunit beta)
- PIK3CD (phosphatidylinositol-4,5-bisphosphate 3-kinase catalytic subunit delta)
- PIK3CG (phosphatidylinositol-4,5-bisphosphate 3-kinase catalytic subunit gamma)
- VEGFA (vascular endothelial growth factor A)
- KDM6B (lysine demethylase 6B)
- CD276 (CD276 molecule)
- DNER (delta/notch like EGF repeat containing)
- PARP1 (poly(ADP-ribose) polymerase 1)
- BMI1 (BMI1 proto-oncogene, polycomb ring finger)
- CDK6 (cyclin dependent kinase 6)
- CDK7 (cyclin dependent kinase 7)
- CLU (clusterin)
- DRD2 (dopamine receptor D2)
- EEF2 (eukaryotic translation elongation factor 2)
- FKBP1A (FKBP prolyl isomerase 1A)
- FKBP1AP1 (FKBP prolyl isomerase 1A pseudogene 1)
- FKBP1AP2 (FKBP prolyl isomerase 1A pseudogene 2)
- FKBP1AP3 (FKBP prolyl isomerase 1A pseudogene 3)
- FKBP1AP4 (FKBP prolyl isomerase 1A pseudogene 4)
- MTOR (mechanistic target of rapamycin kinase)
- GRM1 (glutamate metabotropic receptor 1)
- H2AX (H2A.X variant histone)
- HTR2A (5-hydroxytryptamine receptor 2A)
- TNC (tenascin C)
- IL4 (interleukin 4)
- IL4R (interleukin 4 receptor)
- IL13 (interleukin 13)
- IL13RA1 (interleukin 13 receptor subunit alpha 1)
- IL13RA2 (interleukin 13 receptor subunit alpha 2)
- MEN1 (menin 1)
- MOS (MOS proto-oncogene, serine/threonine kinase)
- MYCN (MYCN proto-oncogene, bHLH transcription factor)
- NPC1 (NPC intracellular cholesterol transporter 1)
- NTRK1 (neurotrophic receptor tyrosine kinase 1)
- PAX3 (paired box 3)
- ABCB1 (ATP binding cassette subfamily B member 1)
- PLK1 (polo like kinase 1)
- PTCH1 (patched 1)
- PTEN (phosphatase and tensin homolog)
- PTPRC (protein tyrosine phosphatase receptor type C)
- KDM5A (lysine demethylase 5A)
- REST (RE1 silencing transcription factor)
- XCL1 (X-C motif chemokine ligand 1)
- STAT3 (signal transducer and activator of transcription 3)
- TFAP2C (transcription factor AP-2 gamma)
- TLN1 (talin 1)
- TP53BP1 (tumor protein p53 binding protein 1)
- WEE1 (WEE1 G2 checkpoint kinase)
- WT1 (WT1 transcription factor)
- H3-4 (H3.4 histone, cluster member)
- PPM1D (protein phosphatase, Mg2+/Mn2+ dependent 1D)
- EED (embryonic ectoderm development)
- MBD2 (methyl-CpG binding domain protein 2)
- NOG (noggin)
- ABCG2 (ATP binding cassette subfamily G member 2 (JR blood group))
- HDAC9 (histone deacetylase 9)
- MELK (maternal embryonic leucine zipper kinase)
- OLIG2 (oligodendrocyte transcription factor 2)
- SMUG1 (single-strand-selective monofunctional uracil-DNA glycosylase 1)
- VRK3 (VRK serine/threonine kinase 3)
- NLGN3 (neuroligin 3)
- MIR26B (microRNA 26b)
- BCRP1 (BCR pseudogene 1)
- COMMD3-BMI1 (COMMD3-BMI1 readthrough)

UMLS: C2986658
